# hypothalamus (part 2 of 9)

Organism: Mus musculus
Source: Alliance of Genome Resources curated wild-type expression
Aspect: anatomical structure
Further genes annotated only to more specific terms: 372

Genes expressed here, continued:
- Rufy3 (RUN and FYVE domain containing 3): (TS23, RNA in situ) PMID:16602821; (TS28, RNA in situ) PMID:16602821
- Jam2: (TS22, RNA in situ) PMID:14681479; (TS28, knock-in reporter) PMID:24194600
- Krtap3-3: (TS23, RNA in situ) PMID:16602821; (TS28, RNA in situ) PMID:16602821
- Prodh: (TS28, RNA in situ) PMID:16602821; (TS23, RNA in situ) PMID:16602821
- Abca2: (TS26, RT-PCR) PMID:22860215; (TS28, RT-PCR) PMID:22860215; 1 more
- Klk1b4: (TS28, RNA in situ) PMID:16602821; (TS23, RNA in situ) PMID:16602821
- Klf6: (TS20, RNA in situ) PMID:11472850; (TS24, RNA in situ) PMID:11472850; 3 more
- Cyp4f14 (cytochrome P450, family 4, subfamily f, polypeptide 14): (TS22, RNA in situ) PMID:14681479
- Sfrp4: (TS22, RNA in situ) PMID:14681479; (TS23, RNA in situ) PMID:21267068
- Pygb: (TS23, RNA in situ) PMID:16602821; (TS28, RNA in situ) PMID:16602821
- Bmp5: (TS28, RNA in situ) PMID:16602821
- Ssb: (TS27, RNA in situ) PMID:16033648
- Nxt1: (TS27, RNA in situ) PMID:16033648
- 4930507D05Rik: (TS28, RNA in situ) PMID:16602821; (TS23, RNA in situ) PMID:16602821
- Rnf121: (TS28, knock-in reporter) PMID:24194600
- Celf4: (TS27, RNA in situ) PMID:16033648
- Cdkl3: (TS28, RT-PCR) PMID:18412109
- Alg11: (TS28, knock-in reporter) PMID:24194600
- Strbp (spermatid perinuclear RNA binding protein): (TS27, RNA in situ) PMID:16033648
- Lap3: (TS22, RNA in situ) PMID:14681479
- H2bc4: (TS22, RNA in situ) PMID:14681479
- Ifnk: (TS28, knock-in reporter) PMID:24194600
- Ccnd1: (TS23, RNA in situ) PMID:16602821; (TS28, RNA in situ) PMID:16602821
- Zfp334 (zinc finger protein 334): (TS28, knock-in reporter) PMID:24194600
- Adamts5: (TS28, knock-in reporter)
- Pdzk1ip1: (TS23, RNA in situ) PMID:16602821; (TS28, RNA in situ) PMID:16602821
- Hr: (TS28, northern) PMID:16410833
- Robo2: (TS28, RNA in situ) PMID:16602821; (TS23, RNA in situ) PMID:16602821
- Dusp12: (TS23, RNA in situ) PMID:16602821; (TS28, RNA in situ) PMID:16602821
- Wnk1: (TS23, RNA in situ) PMID:16602821; (TS22, RNA in situ) PMID:14681479; 1 more
- Tardbp: (TS27, RNA in situ) PMID:16033648
- Zeb1 (zinc finger E-box binding homeobox 1): (TS28, RNA in situ) PMID:16602821; (TS23, RNA in situ) PMID:16602821
- Plekhb1: (TS28, RNA in situ) PMID:16602821; (TS23, RNA in situ) PMID:16602821
- Nsfl1c: (TS28, RNA in situ) PMID:16602821; (TS23, RNA in situ) PMID:16602821
- Hivep1: (TS21, RNA in situ) PMID:15618518
- Dpysl3: (TS22, RNA in situ) PMID:14681479
- Arf2: (TS28, western) PMID:38227057
- Htr3a: (TS23, RNA in situ) PMID:16602821; (TS28, RNA in situ) PMID:16602821
- Zfp60: (TS21, RNA in situ) PMID:15618518; (TS28, knock-in reporter) PMID:24194600
- Csrp2: (TS21, RNA in situ) PMID:21525287; (TS21, RNA in situ) PMID:15618518
- Sem1: (TS22, RNA in situ) PMID:14681479
- Rilpl2: (TS28, knock-in reporter) PMID:24194600
- Adam23: (TS28, knock-in reporter) PMID:24194600
- Slc6a3: (TS26, immunohistochemistry) PMID:32561725; (TS28, knock-in reporter) PMID:15763133; 3 more
- Fdxacb1 (ferredoxin-fold anticodon binding domain containing 1): (TS28, knock-in reporter) PMID:24194600
- Cyp2u1: (TS28, knock-in reporter) PMID:24194600
- P4ha3: (TS22, RNA in situ) PMID:14681479
- Tdrkh (tudor and KH domain containing protein): (TS27, RNA in situ) PMID:16033648
- Camk2d: (TS23, RNA in situ) PMID:16602821; (TS28, RNA in situ) PMID:16602821
- Acin1: (TS27, RNA in situ) PMID:16033648
- Bsg: (TS28, RNA in situ) PMID:9572580
- Nck2: (TS23, RNA in situ) PMID:16602821; (TS28, RNA in situ) PMID:16602821
- Ppp2r2d: (TS28, RNA in situ) PMID:16602821; (TS23, RNA in situ) PMID:16602821
- Crip2: (TS22, RNA in situ) PMID:21525287; (TS21, RNA in situ) PMID:21525287; 1 more
- Cdc45: (TS28, RNA in situ) PMID:16602821; (TS23, RNA in situ) PMID:16602821
- Itch (itchy, E3 ubiquitin protein ligase): (TS28, knock-in reporter) PMID:24194600
- Ntn1: (TS28, RNA in situ) PMID:16602821; (TS23, RNA in situ) PMID:16602821
- Paxbp1: (TS22, RNA in situ) PMID:14681479
- Phf3: (TS28, RNA in situ) PMID:16602821; (TS23, RNA in situ) PMID:16602821
- Tspo: (TS28, RNA in situ) PMID:16602821; (TS23, RNA in situ) PMID:16602821
- Smad1: (TS22, RNA in situ) PMID:14681479
- Smarca5: (TS22, RNA in situ) PMID:14681479
- Ptdss1: (TS22, RNA in situ) PMID:14681479
- Ddr2: (TS23, RNA in situ) PMID:16602821; (TS28, RNA in situ) PMID:16602821
- Hoxa9 (homeobox A9): (TS23, RNA in situ) PMID:16602821; (TS27, RNA in situ) PMID:15618518; 1 more
- Phgdh: (TS22, RNA in situ) PMID:14681479
- Rbm3: (TS27, RNA in situ) PMID:16033648
- Scaf4 (SR-related CTD-associated factor 4): (TS22, RNA in situ) PMID:14681479
- Cxcr6: (TS23, RNA in situ) PMID:16602821; (TS28, RNA in situ) PMID:16602821
- Dhx29: (TS28, knock-in reporter) PMID:24194600
- Ano1: (TS20, RNA in situ) PMID:19059364; (TS21, RNA in situ) PMID:19059364; 2 more
- Nova2 (NOVA alternative splicing regulator 2): (TS27, RNA in situ) PMID:16033648; (TS23, RNA in situ) PMID:16602821; 1 more
- 1700088E04Rik: (TS28, knock-in reporter) PMID:24194600
- Npy2r: (TS23, RNA in situ) PMID:16602821; (TS28, RNA in situ) PMID:16602821; 1 more
- Wnt1: (TS23, RNA in situ) PMID:16602821; (TS28, RNA in situ) PMID:16602821
- Crb1: (TS20, RNA in situ) PMID:11744384; (TS22, RNA in situ) PMID:14681479; 2 more
- Pde8b (phosphodiesterase 8B): (TS22, RNA in situ) PMID:14681479
- Abracl (ABRA C-terminal like): (TS22, RNA in situ) PMID:14681479
- Cmtr1: (TS27, RNA in situ) PMID:16033648
- Hsp90ab1: (TS28, RNA in situ) PMID:16602821; (TS23, RNA in situ) PMID:16602821
- Afmid: (TS28, knock-in reporter) PMID:24194600
- Ptch1: (TS23, RNA in situ) PMID:16602821; (TS28, RNA in situ) PMID:16602821; 1 more
- Erdr1y: (TS28, RNA in situ) PMID:16602821; (TS23, RNA in situ) PMID:16602821
- Pofut3: (TS28, RNA in situ) PMID:16602821; (TS23, RNA in situ) PMID:16602821
- Sart1: (TS28, knock-in reporter) PMID:24194600
- Stmn3: (TS22, RNA in situ) PMID:14681479
- Lsamp: (TS22, RNA in situ) PMID:14681479; (TS28, RNA in situ) PMID:24633737; 1 more
- Chrna4: (TS22, RNA in situ) PMID:17953485; (TS22, RNA in situ) PMID:14681479
- Boc: (TS23, RNA in situ) PMID:16602821; (TS20, RNA in situ) PMID:11891987; 3 more
- Gabrr3: (TS23, RNA in situ) PMID:16602821; (TS28, RNA in situ) PMID:16602821
- Emx2: (TS21, RNA in situ) PMID:15618518; (TS23, RNA in situ) PMID:16602821; 4 more
- Inpp5j: (TS22, RNA in situ) PMID:14681479
- Ndufa2: (TS22, RNA in situ) PMID:14681479
- Adcy7: (TS22, RNA in situ) PMID:14681479; (TS28, RNA in situ) PMID:16615126
- Suox: (TS22, RNA in situ) PMID:14681479
- Rgmb: (TS24, RNA in situ) PMID:23457482; (TS22, RNA in situ) PMID:15053976
- Slc27a3: (TS22, RNA in situ) PMID:14681479
- Ppp1r1b: (TS22, immunohistochemistry) PMID:32561725; (TS28, RNA in situ) PMID:16602821; 1 more
- Cacna2d2: (TS23, RNA in situ) PMID:16602821; (TS28, RNA in situ) PMID:16602821
- Lpar1: (TS23, RNA in situ) PMID:16602821; (TS28, knock-in reporter) PMID:24194600; 2 more
- Amhr2 (anti-Mullerian hormone type 2 receptor): (TS28, immunohistochemistry) PMID:26753790
- Tiprl: (TS28, knock-in reporter) PMID:24194600
- Dnajb5: (TS23, RNA in situ) PMID:21267068
- Akna: (TS22, RNA in situ) PMID:14681479; (TS28, RNA in situ) PMID:16602821; 1 more
- Arvcf: (TS28, RNA in situ) PMID:16602821; (TS23, RNA in situ) PMID:16602821
- Tmem132e: (TS22, RNA in situ) PMID:35690356
- Psmc3: (TS22, RNA in situ) PMID:14681479
- Trappc2b: (TS28, knock-in reporter) PMID:24194600
- Lepr: (TS25, RT-PCR) PMID:32173454; (TS23, RNA in situ) PMID:16602821; 1 more
- Dlk1: (TS24, immunohistochemistry) PMID:30888503; (TS22, RNA in situ) PMID:14681479
- Plekha3: (TS28, knock-in reporter) PMID:24194600
- Aggf1: (TS27, RNA in situ) PMID:16033648
- Acp2: (TS28, RNA in situ) PMID:1506664; (TS28, RNA in situ) PMID:16602821; 1 more
- Dnajc18: (TS28, knock-in reporter) PMID:24194600
- Ptgis: (TS22, RNA in situ) PMID:14681479
- Chaf1b: (TS22, RNA in situ) PMID:14681479
- Gria2: (TS23, RNA in situ) PMID:16602821; (TS28, RNA in situ) PMID:16602821
- Dmbx1: (TS28, RNA in situ) PMID:16602821; (TS23, RNA in situ) PMID:16602821
- Sema5a: (TS28, knock-in reporter); (TS22, RNA in situ) PMID:14681479; 2 more
- Plekhg1: (TS28, RT-PCR) PMID:30578296
- Wnt3a: (TS28, RNA in situ) PMID:16602821; (TS23, RNA in situ) PMID:16602821
- Htr1d: (TS22, RNA in situ) PMID:16824687; (TS23, RNA in situ) PMID:16602821; 2 more
- Ddx17: (TS28, RNA in situ) PMID:16602821; (TS23, RNA in situ) PMID:16602821
- Dach1: (TS20, RNA in situ) PMID:10502109; (TS28, knock-in reporter) PMID:24194600
- Sstr4: (TS23, RNA in situ) PMID:16602821; (TS28, RNA in situ) PMID:16602821
- Pign: (TS28, RNA in situ) PMID:16602821; (TS23, RNA in situ) PMID:16602821
- Ddah1 (dimethylarginine dimethylaminohydrolase 1): (TS22, RNA in situ) PMID:14681479
- Tacr1: (TS22, RNA in situ) PMID:14681479
- Trib3: (TS28, RNA in situ) PMID:16602821; (TS23, RNA in situ) PMID:16602821
- Atr: (TS23, RNA in situ) PMID:16602821; (TS28, RNA in situ) PMID:16602821
- Foxp1: (TS28, RNA in situ) PMID:12687690; (TS28, immunohistochemistry) PMID:12687690; 1 more
- Gtpbp2: (TS23, RNA in situ) PMID:16602821; (TS28, RNA in situ) PMID:16602821
- Bicdl1: (TS28, knock-in reporter) PMID:24194600
- Ilk: (TS28, knock-in reporter) PMID:24194600
- Cript: (TS28, knock-in reporter) PMID:24194600
- Slc9a6: (TS28, knock-in reporter); (TS23, RNA in situ) PMID:21267068
- Atm: (TS28, RNA in situ) PMID:16602821; (TS22, RNA in situ) PMID:14681479
- Map2k6: (TS22, RNA in situ) PMID:14681479
- Pms1: (TS21, RNA in situ) PMID:15618518
- Ebag9: (TS28, RNA in situ) PMID:16602821; (TS23, RNA in situ) PMID:16602821
- Maoa: (TS22, RNA in situ) PMID:14681479; (TS23, RNA in situ) PMID:16602821; 1 more
- Fam222b (family with sequence similarity 222, member B): (TS28, RNA in situ) PMID:16602821; (TS23, RNA in situ) PMID:16602821
- Slc39a3: (TS22, RNA in situ) PMID:14681479; (TS23, RNA in situ) PMID:21267068
- Pofut2: (TS22, RNA in situ) PMID:14681479
- Btf3l4: (TS22, RNA in situ) PMID:14681479
- Mylk: (TS23, RNA in situ) PMID:16602821; (TS28, RNA in situ) PMID:16602821
- Mrpl22: (TS28, knock-in reporter) PMID:24194600
- Brwd1: (TS22, RNA in situ) PMID:14681479
- Gabrr2: (TS28, RNA in situ) PMID:16602821; (TS23, RNA in situ) PMID:16602821
- Gstm7: (TS23, RNA in situ) PMID:16602821; (TS28, RNA in situ) PMID:16602821
- Timp3: (TS28, knock-in reporter) PMID:24194600
- Pja1: (TS21, RNA in situ) PMID:15618518
- Septin3 (septin 3): (TS28, RNA in situ) PMID:16602821; (TS23, RNA in situ) PMID:16602821
- Supv3l1: (TS28, knock-in reporter) PMID:19937380
- Ncan: (TS23, RNA in situ) PMID:21353194
- Ghrhr: (TS28, knock-in reporter) PMID:24194600
- Nrep: (TS23, RNA in situ) PMID:16602821; (TS28, RNA in situ) PMID:16602821
- Acvrl1: (TS23, RNA in situ) PMID:16602821; (TS28, RNA in situ) PMID:16602821
- Nup50: (TS23, RNA in situ) PMID:16602821; (TS28, RNA in situ) PMID:16602821
- Khdrbs3: (TS27, RNA in situ) PMID:16033648
- Pitpnc1 (phosphatidylinositol transfer protein, cytoplasmic 1): (TS28, RNA in situ) PMID:16602821; (TS23, RNA in situ) PMID:16602821
- Slc6a4: (TS23, RNA in situ) PMID:16602821; (TS28, RNA in situ) PMID:16602821; 1 more
- Onecut2: (TS23, RNA in situ) PMID:12971999
- Gpam: (TS22, RNA in situ) PMID:14681479
- Trim59 (tripartite motif-containing 59): (TS21, RNA in situ) PMID:15618518; (TS28, knock-in reporter) PMID:24194600
- Amy1: (TS22, RNA in situ) PMID:14681479
- Eps8: (TS28, RNA in situ) PMID:16602821; (TS23, RNA in situ) PMID:16602821
- Atp1b1: (TS23, RNA in situ) PMID:16602821; (TS23, RNA in situ) PMID:21267068; 2 more
- Tnpo2: (TS28, knock-in reporter) PMID:24194600
- Lypd1: (TS23, RNA in situ) PMID:21267068
- Nfrkb: (TS22, RNA in situ) PMID:14681479
- Nagk: (TS28, knock-in reporter) PMID:24194600
- Bcl6: (TS23, RNA in situ) PMID:16602821; (TS28, RNA in situ) PMID:16602821
- Bcat2: (TS22, RNA in situ) PMID:14681479
- Tpcn2: (TS28, knock-in reporter) PMID:24194600
- Mpdz: (TS28, RNA in situ) PMID:16602821; (TS23, RNA in situ) PMID:16602821
- Bahcc1 (BAH domain and coiled-coil containing 1): (TS23, RNA in situ) PMID:16602821; (TS28, RNA in situ) PMID:16602821
- Insig2: (TS28, RNA in situ) PMID:16602821; (TS23, RNA in situ) PMID:16602821
- Cd38: (TS28, RT-PCR) PMID:28340569; (TS22, RNA in situ) PMID:14681479
- Xpnpep3: (TS28, knock-in reporter) PMID:24194600
- G3bp2: (TS27, RNA in situ) PMID:16033648
- Myg1: (TS28, RT-PCR) PMID:19014353
- Crygb: (TS28, RNA in situ) PMID:16602821; (TS23, RNA in situ) PMID:16602821
- Hsf2: (TS28, knock-in reporter) PMID:24194600
- Pde7a: (TS22, RNA in situ) PMID:14681479
- Dlx6os1: (TS22, RNA in situ) PMID:15376329
- Rpl5: (TS27, RNA in situ) PMID:16033648
- Atf5: (TS22, RNA in situ) PMID:14681479
- C1qb: (TS28, knock-in reporter) PMID:24194600
- Zrsr2: (TS27, RNA in situ) PMID:16033648
- Grk3: (TS23, RNA in situ) PMID:16602821; (TS28, RNA in situ) PMID:16602821
- Porcn: (TS23, RNA in situ) PMID:21267068
- Psap: (TS22, RNA in situ) PMID:14681479
- Agtpbp1: (TS28, RNA in situ) PMID:16602821; (TS23, RNA in situ) PMID:16602821
- Enox1 (ecto-NOX disulfide-thiol exchanger 1): (TS28, knock-in reporter) PMID:24194600
- Ppp1cc: (TS28, RNA in situ) PMID:16602821; (TS23, RNA in situ) PMID:16602821
- Slc19a1: (TS22, RNA in situ) PMID:14681479
- Ptprs (protein tyrosine phosphatase receptor type S): (TS28, RNA in situ) PMID:16602821; (TS23, RNA in situ) PMID:16602821
- Trmt2a: (TS27, RNA in situ) PMID:16033648
- Cdk4: (TS28, RNA in situ) PMID:16602821; (TS23, RNA in situ) PMID:16602821; 1 more
- Inhbb: (TS28, knock-in reporter) PMID:24194600
- Prkcb: (TS28, RNA in situ) PMID:16602821; (TS23, RNA in situ) PMID:16602821
- Lrig1: (TS22, RNA in situ) PMID:14681479
- Lmx1b: (TS22, RNA in situ) PMID:14681479; (TS27, RNA in situ) PMID:15618518
- Nampt: (TS22, RNA in situ) PMID:14681479
- Ednrb: (TS28, RNA in situ) PMID:16602821; (TS23, RNA in situ) PMID:16602821
- Lims1: (TS28, RNA in situ) PMID:16602821; (TS23, RNA in situ) PMID:16602821
- Dnmt1: (TS23, RNA in situ) PMID:16602821; (TS28, RNA in situ) PMID:16602821
- Ppp2cb: (TS28, knock-in reporter) PMID:24194600; (TS28, RNA in situ) PMID:16602821; 1 more
- Mapk11: (TS28, knock-in reporter) PMID:24194600
- Vezt: (TS28, knock-in reporter) PMID:24194600; (TS28, RNA in situ) PMID:20188128
- Nup37: (TS28, knock-in reporter) PMID:24194600
- Phip: (TS21, RNA in situ) PMID:15618518; (TS28, RNA in situ) PMID:16602821; 1 more
- Abcg4: (TS22, RNA in situ) PMID:14681479
- Calb1: (TS22, immunohistochemistry) PMID:23665444; (TS22, RNA in situ) PMID:14681479; 2 more
- Ubr4 (ubiquitin protein ligase E3 component n-recognin 4): (TS22, RNA in situ) PMID:14681479
- Apc: (TS28, RNA in situ) PMID:16602821; (TS23, RNA in situ) PMID:21267068; 1 more
- Gbp2: (TS22, RNA in situ) PMID:14681479
- Tmprss2: (TS28, RT-PCR) PMID:20152175
- Myb: (TS22, RNA in situ) PMID:14681479; (TS28, RNA in situ) PMID:16602821; 1 more
- Cdh10: (TS22, RNA in situ) PMID:14681479
- Nhlrc2 (NHL repeat containing 2): (TS28, RNA in situ) PMID:16602821; (TS23, RNA in situ) PMID:16602821
- Iho1: (TS28, knock-in reporter) PMID:24194600
- Acadsb: (TS22, RNA in situ) PMID:14681479
- Cmtm5: (TS23, RNA in situ) PMID:16602821; (TS28, RNA in situ) PMID:16602821
- Hdac2: (TS27, RNA in situ) PMID:15618518; (TS23, RNA in situ) PMID:16602821; 2 more
- Pbx1: (TS27, RNA in situ) PMID:15618518; (TS21, RNA in situ) PMID:15618518
- Tnfsf10: (TS23, RNA in situ) PMID:16602821; (TS28, RNA in situ) PMID:16602821
- Pou5f2: (TS21, RNA in situ) PMID:15618518
- Cnot4: (TS27, RNA in situ) PMID:16033648
- Atoh1: (TS28, RNA in situ) PMID:16602821
- Tpcn1 (two pore channel 1): (TS28, knock-in reporter) PMID:24194600
- Mecom: (TS22, RNA in situ) PMID:14681479; (TS21, RNA in situ) PMID:15618518
- Nlgn1: (TS28, immunohistochemistry) PMID:19926856
- Idh1: (TS22, RNA in situ) PMID:14681479
- Lhx1: (TS24, RNA in situ) PMID:20436479; (TS27, RNA in situ) PMID:15618518; 15 more
- Chkb: (TS22, RNA in situ) PMID:14681479
- Slc2a3: (TS23, RNA in situ) PMID:21267068; (TS23, RNA in situ) PMID:16602821; 1 more
- Pou4f1: (TS28, RNase protection) PMID:7904822
- Cops6: (TS27, RNA in situ) PMID:15618518
- Pnkd: (TS23, RNA in situ) PMID:16602821; (TS28, RNA in situ) PMID:16602821
- Plpp1: (TS22, RNA in situ) PMID:14681479
- Mylip: (TS22, RNA in situ) PMID:14681479; (TS28, knock-in reporter) PMID:24194600
- Ahcyl2: (TS22, RNA in situ) PMID:14681479
- Frs3: (TS26, RNA in situ) PMID:15094036
- Ugp2 (UDP-glucose pyrophosphorylase 2): (TS22, RNA in situ) PMID:14681479
- Slc27a1: (TS22, RNA in situ) PMID:14681479; (TS23, RNA in situ) PMID:21267068
- Gabrb2: (TS22, RNA in situ) PMID:14681479; (TS22, RNA in situ) PMID:17953485; 2 more
- Neto2: (TS23, RNA in situ) PMID:16602821; (TS28, RNA in situ) PMID:16602821
- Nudt2: (TS22, RNA in situ) PMID:14681479
- Zer1: (TS23, RNA in situ) PMID:16602821; (TS28, RNA in situ) PMID:16602821
- Avpr1a: (TS23, RNA in situ) PMID:16602821; (TS28, RNA in situ) PMID:16602821
- Slitrk1: (TS28, western) PMID:18794888; (TS25, RNA in situ) PMID:14550773
- Senp2: (TS28, RNA in situ) PMID:16602821; (TS23, RNA in situ) PMID:16602821
- C130051G18Rik: (TS28, RNA in situ) PMID:16602821; (TS23, RNA in situ) PMID:16602821
- Rab3ip: (TS28, knock-in reporter) PMID:24194600
- Spag5: (TS22, RNA in situ) PMID:14681479
- Chrm3: (TS22, RNA in situ) PMID:14681479; (TS23, RNA in situ) PMID:16602821; 1 more
- Wnt6: (TS22, RNA in situ) PMID:14681479; (TS23, RNA in situ) PMID:21267068
- 2010015M23Rik: (TS27, RNA in situ) PMID:16033648
- Rapgef1: (TS28, knock-in reporter) PMID:24194600
- Nucleolin: (TS27, RNA in situ) PMID:16033648
- Kcnip4: (TS28, RNA in situ) PMID:16602821; (TS23, RNA in situ) PMID:16602821
- Fabp3: (TS22, RNA in situ) PMID:14681479
- Hcrtr1: (TS28, RT-PCR) PMID:15256537
- Grhl1: (TS28, RNA in situ) PMID:16602821; (TS23, RNA in situ) PMID:16602821
- S1pr5: (TS28, RNA in situ) PMID:16602821; (TS23, RNA in situ) PMID:16602821
- Sema4b: (TS28, RNA in situ) PMID:16602821; (TS23, RNA in situ) PMID:16602821
- Plxnb2: (TS22, RNA in situ) PMID:14681479
- Thsd7a: (TS23, RNA in situ) PMID:16602821; (TS28, knock-in reporter) PMID:24194600; 1 more
- Akap8: (TS23, RNA in situ) PMID:16602821; (TS28, RNA in situ) PMID:16602821; 1 more
- Pex14: (TS22, RNA in situ) PMID:14681479
- Prkacb: (TS22, RNA in situ) PMID:14681479
- Elavl2: (TS27, RNA in situ) PMID:16033648; (TS28, RNA in situ) PMID:16602821; 1 more
- Cryzl1: (TS22, RNA in situ) PMID:14681479
- Uchl1: (TS22, RNA in situ) PMID:14681479; (TS23, RNA in situ) PMID:16602821; 3 more
- Smurf1: (TS28, knock-in reporter) PMID:24194600
- Notch2: (TS23, RNA in situ) PMID:16602821; (TS28, RNA in situ) PMID:16602821; 1 more
- Hs3st4: (TS22, RNA in situ) PMID:14681479
- E2f6 (E2F transcription factor 6): (TS22, RNA in situ) PMID:14681479
- Tab2: (TS22, RNA in situ) PMID:14681479
- Ube2a: (TS23, RNA in situ) PMID:21267068; (TS28, knock-in reporter) PMID:24194600
- Lasp1: (TS21, RNA in situ) PMID:15618518; (TS27, RNA in situ) PMID:15618518
- Asl: (TS22, RNA in situ) PMID:14681479
- Ncam1: (TS23, RNA in situ) PMID:16602821; (TS28, RNA in situ) PMID:16602821
- Atp5mf: (TS23, RNA in situ) PMID:16602821; (TS28, RNA in situ) PMID:16602821
- Mau2: (TS22, RNA in situ) PMID:14681479
- Rsph1: (TS22, RNA in situ) PMID:14681479
- Ercc4: (TS28, RNA in situ) PMID:16602821; (TS23, RNA in situ) PMID:16602821
- Dkk2: (TS23, RNA in situ) PMID:21267068; (TS22, RNA in situ) PMID:14681479
- Atp5pf: (TS22, RNA in situ) PMID:14681479
- Caprin1: (TS23, RNA in situ) PMID:16602821; (TS28, RNA in situ) PMID:16602821
- Arg2: (TS22, RNA in situ) PMID:14681479
- Ca1: (TS22, RNA in situ) PMID:14681479
- Htr2c: (TS28, RNA in situ) PMID:16602821
- Pigq: (TS28, knock-in reporter) PMID:24194600; (TS22, RNA in situ) PMID:14681479
- Ak2: (TS22, RNA in situ) PMID:14681479
- Oip5os1: (TS28, RT-PCR) PMID:29887379
- Flywch1: (TS28, knock-in reporter) PMID:24194600
- 4921533I20Rik: (TS27, RNA in situ) PMID:16033648
- Trim5: (TS23, RNA in situ) PMID:16602821; (TS28, RNA in situ) PMID:16602821
- Fgf17 (fibroblast growth factor 17): (TS28, RNA in situ) PMID:23643382; (TS22, RNA in situ) PMID:16123981
- Dmd: (TS21, RNA in situ) PMID:1429837
- Fdft1: (TS22, RNA in situ) PMID:14681479
- Panx2: (TS28, RT-PCR) PMID:31202927
- Nid2: (TS28, knock-in reporter) PMID:24194600
- Chrm1: (TS28, RNA in situ) PMID:16602821; (TS23, RNA in situ) PMID:16602821
- Pgrmc1 (progesterone receptor membrane component 1): (TS22, RNA in situ) PMID:14681479
- Cx3cl1: (TS23, RNA in situ) PMID:16602821; (TS28, RNA in situ) PMID:16602821
- Eif4h: (TS28, knock-in reporter) PMID:24194600
- Tcf20: (TS21, RNA in situ) PMID:15618518
- Camk4: (TS28, RNA in situ) PMID:16602821; (TS23, RNA in situ) PMID:16602821
- Mtus2: (TS23, RNA in situ) PMID:21267068
- Ets1: (TS22, RNA in situ) PMID:14681479
- Tomm70a: (TS22, RNA in situ) PMID:14681479
- Stxbp1: (TS28, western) PMID:32073399; (TS28, knock-in reporter) PMID:24194600
- Cmas: (TS22, RNA in situ) PMID:14681479
- Bptf: (TS23, RNA in situ) PMID:16602821; (TS28, RNA in situ) PMID:16602821
- Vps13a (vacuolar protein sorting 13A): (TS23, RNA in situ) PMID:16602821; (TS28, RNA in situ) PMID:16602821
- Rbm34: (TS28, knock-in reporter) PMID:24194600
- Zic3: (TS22, RNA in situ) PMID:21525287; (TS21, RNA in situ) PMID:21525287; 1 more
- Ascc1 (activating signal cointegrator 1 complex subunit 1): (TS27, RNA in situ) PMID:16033648
- Elmo2 (engulfment and cell motility 2): (TS23, RNA in situ) PMID:16602821; (TS28, RNA in situ) PMID:16602821
- Notch4: (TS23, RNA in situ) PMID:16602821; (TS28, RNA in situ) PMID:16602821
- Slc35f1: (TS23, RNA in situ) PMID:21267068
- Npr3: (TS28, RNA in situ) PMID:16602821; (TS23, RNA in situ) PMID:16602821
- Cdkn1a: (TS22, RNA in situ) PMID:14681479; (TS28, RNA in situ) PMID:16602821; 1 more
- Ccr7 (C-C motif chemokine receptor 7): (TS23, RNA in situ) PMID:16602821; (TS28, RNA in situ) PMID:16602821
- Parva: (TS22, RNA in situ) PMID:14681479
- Drd5: (TS28, RNA in situ) PMID:16602821; (TS23, RNA in situ) PMID:16602821
- Klf3: (TS21, RNA in situ) PMID:15618518
- Ptpn23: (TS28, knock-in reporter) PMID:19378249
- Trib1: (TS23, RNA in situ) PMID:16602821; (TS28, RNA in situ) PMID:16602821
- Trim35: (TS21, RNA in situ) PMID:15618518
- E2f1: (TS21, RNA in situ) PMID:15618518
- Snap91: (TS23, RNA in situ) PMID:16602821; (TS28, RNA in situ) PMID:16602821
- Lrp12: (TS23, RNA in situ) PMID:16602821; (TS28, RNA in situ) PMID:16602821
- Ppp4r1: (TS23, RNA in situ) PMID:16602821; (TS28, RNA in situ) PMID:16602821
- Myo10 (myosin X): (TS28, RNA in situ) PMID:16602821; (TS23, RNA in situ) PMID:16602821
- Ptpru: (TS20, RNA in situ) PMID:9510027; (TS22, RNA in situ) PMID:14681479; 1 more
- Mfap2: (TS28, RNA in situ) PMID:16602821; (TS23, RNA in situ) PMID:16602821
- Rbms1: (TS28, knock-in reporter) PMID:24194600; (TS28, RNA in situ) PMID:16602821; 2 more
- Cdh18: (TS22, RNA in situ) PMID:21862448; (TS23, RNA in situ) PMID:21862448; 1 more
- Mfsd8: (TS28, knock-in reporter) PMID:24194600
- Il17rd: (TS28, RNA in situ) PMID:23643382
- Etv3: (TS23, RNA in situ) PMID:16602821; (TS28, RNA in situ) PMID:16602821; 1 more
- Alg2: (TS22, RNA in situ) PMID:14681479; (TS28, knock-in reporter) PMID:24194600
- Tmem51 (transmembrane protein 51): (TS28, knock-in reporter) PMID:24194600
- Cpeb1: (TS27, RNA in situ) PMID:16033648
- Gabrb3: (TS21, immunohistochemistry) PMID:10022198
- Ywhag: (TS28, RNA in situ) PMID:16602821; (TS23, RNA in situ) PMID:16602821; 1 more
- Eif2b3: (TS28, RNA in situ) PMID:16602821; (TS23, RNA in situ) PMID:16602821
- Nub1: (TS28, knock-in reporter) PMID:24194600
- Slc13a3: (TS28, RNA in situ) PMID:16602821; (TS23, RNA in situ) PMID:16602821
- Zcchc4: (TS27, RNA in situ) PMID:16033648
- Slc24a3: (TS23, RNA in situ) PMID:21267068
- Atic: (TS28, RNA in situ) PMID:16602821; (TS23, RNA in situ) PMID:16602821
- Cdh20: (TS28, RNA in situ) PMID:16602821; (TS23, RNA in situ) PMID:16602821; 1 more
- Lmo2: (TS22, RNA in situ) PMID:14681479
- Hagh: (TS22, RNA in situ) PMID:14681479
- Plod1: (TS22, RNA in situ) PMID:14681479
- Csf1r: (TS28, RNA in situ) PMID:16602821; (TS23, RNA in situ) PMID:16602821
- Or2y7: (TS23, RNA in situ) PMID:16602821; (TS28, RNA in situ) PMID:16602821
- Csnk1e: (TS23, RNA in situ) PMID:16602821; (TS23, RNA in situ) PMID:21267068; 1 more
- Gzmk: (TS27, RNA in situ) PMID:10407175; (TS26, RNA in situ) PMID:10407175; 1 more
- Nrcam: (TS22, RNA in situ) PMID:14681479; (TS25, RNA in situ) PMID:30766872; 1 more
- Cox4i2: (TS22, RNA in situ) PMID:14681479
- Alg14: (TS28, knock-in reporter) PMID:24194600
- Sim2: (TS20, RNA in situ) PMID:8812055; (TS22, RNA in situ) PMID:14681479
- Aldh1a3: (TS22, RNA in situ) PMID:14681479
- Ptprm: (TS20, RNA in situ) PMID:9510027; (TS22, RNA in situ) PMID:14681479; 1 more
- Tm9sf4: (TS28, western) PMID:38719197; (TS28, RNA in situ) PMID:16602821; 1 more
- Sfrp1: (TS28, RNA in situ) PMID:16602821; (TS22, RNA in situ) PMID:14681479; 2 more
- Dnajb9: (TS22, RNA in situ) PMID:14681479
- Nme1: (TS22, RNA in situ) PMID:17033939; (TS27, RNA in situ) PMID:17033939
- Aspm: (TS28, RNA in situ) PMID:16602821; (TS23, RNA in situ) PMID:16602821
- Fblim1 (filamin binding LIM protein 1): (TS21, RNA in situ) PMID:15618518
- Actc1: (TS22, RNA in situ) PMID:14681479; (TS28, RNA in situ) PMID:16602821; 1 more
- Slitrk3: (TS25, RNA in situ) PMID:14550773
- Slc43a3: (TS28, RNA in situ) PMID:16602821; (TS23, RNA in situ) PMID:16602821
- Guk1: (TS22, RNA in situ) PMID:14681479
- Btf3: (TS21, RNA in situ) PMID:15618518
- Tor1aip1: (TS28, knock-in reporter) PMID:24194600
- Grin2c (glutamate receptor, ionotropic, NMDA2C (epsilon 3)): (TS23, RNA in situ) PMID:16602821; (TS28, RNA in situ) PMID:16602821
- Rogdi: (TS23, RNA in situ) PMID:16602821; (TS28, RNA in situ) PMID:16602821
- Acp1: (TS23, RNA in situ) PMID:16602821; (TS28, RNA in situ) PMID:16602821
- Cln8: (TS28, RNA in situ) PMID:16602821; (TS23, RNA in situ) PMID:16602821
- Slc1a6: (TS23, RNA in situ) PMID:16602821; (TS28, RNA in situ) PMID:16602821
- Gnao1: (TS22, RNA in situ) PMID:14681479; (TS28, knock-in reporter) PMID:24194600
- Zbtb16: (TS21, RNA in situ) PMID:7623123; (TS22, RNA in situ) PMID:14681479; 2 more
- Atg4c: (TS23, RNA in situ) PMID:16602821; (TS28, RNA in situ) PMID:16602821
- Gstm2: (TS28, RNA in situ) PMID:16602821; (TS22, RNA in situ) PMID:14681479; 1 more
- Gapdh: (TS22, RNA in situ) PMID:14681479
- Trmt9b (tRNA methyltransferase 9B): (TS23, RNA in situ) PMID:16602821; (TS28, RNA in situ) PMID:16602821
- Fibcd1: (TS28, RNA in situ) PMID:35916241
- Brpf1: (TS27, RNA in situ) PMID:15618518; (TS21, RNA in situ) PMID:15618518; 1 more
- Ier5: (TS28, RNA in situ) PMID:16602821; (TS23, RNA in situ) PMID:16602821
- Usp14: (TS28, RNA in situ) PMID:16602821; (TS28, knock-in reporter) PMID:24194600; 1 more
- Dtd1: (TS22, RNA in situ) PMID:14681479
- Slc22a8: (TS22, RNA in situ) PMID:14681479
- E2f4: (TS22, RNA in situ) PMID:14681479; (TS28, RNA in situ) PMID:16602821; 1 more
- Pold2: (TS28, knock-in reporter) PMID:24194600
- Sox18: (TS28, knock-in reporter) PMID:24194600
- Pts: (TS28, knock-in reporter) PMID:24194600; (TS28, RNA in situ) PMID:16602821; 1 more
- Psmd5: (TS28, knock-in reporter) PMID:24194600
- Hoxb6: (TS27, RNA in situ) PMID:15618518
- Ghrh: (TS22, RNA in situ) PMID:14681479; (TS28, RT-PCR) PMID:26134413
- Pdgfra: (TS20, RNA in situ) PMID:11493571; (TS22, RNA in situ) PMID:14681479
- Dtx4: (TS28, RNA in situ) PMID:16602821; (TS23, RNA in situ) PMID:16602821
- Dynlrb1: (TS28, RNA in situ) PMID:16602821; (TS23, RNA in situ) PMID:16602821
- Fzd7: (TS22, RNA in situ) PMID:14681479; (TS23, RNA in situ) PMID:21267068
- Elmod1: (TS28, knock-in reporter) PMID:24194600
- Septin7: (TS22, RNA in situ) PMID:14681479
- Gmppb: (TS22, RNA in situ) PMID:14681479
- Rnf4: (TS27, RNA in situ) PMID:15618518
- Zfp638: (TS27, RNA in situ) PMID:16033648; (TS21, RNA in situ) PMID:15618518
- Nos1: (TS22, RNA in situ) PMID:14681479; (TS23, immunohistochemistry) PMID:22262671; 5 more
- Rab27b: (TS28, knock-in reporter) PMID:24194600
- Gabpa: (TS21, RNA in situ) PMID:15618518; (TS22, RNA in situ) PMID:14681479; 1 more
- Hcrt: (TS23, RNA in situ) PMID:16602821; (TS26, immunohistochemistry) PMID:30896835; 6 more

Identifier: EMAPA:17536
Parent terms: part of diencephalon
Child terms with annotated genes: hypothalamus mantle layer (408); hypothalamus marginal layer (3); hypothalamus ventricular layer (465); hypothalamic nucleus (192); hypothalamus lateral zone (43); hypothalamus medial zone (151); hypothalamus periventricular zone (135); hypothalamus vascular element (1); hypothalamus subventricular zone (4); preoptic area (129); hypothalamus periventricular region (9); mammillary area (86)
